Organism: Saccharomyces cerevisiae S288C
Source: Gene Ontology annotations
Aspect: cellular component
Evidence codes: IBA biological aspect of ancestor; IDA direct assay; IEA electronic annotation; IMP mutant phenotype; NAS non-traceable author statement

Genes annotated directly (35):
- SNU13 (RNA binding protein SNU13): part of, IDA PMID:10377396; IDA PMID:10449419; NAS PMID:11720284; IBA
- PRP3 (U4/U6-U5 snRNP complex subunit PRP3): part of, IDA PMID:10377396; IDA PMID:10449419; NAS PMID:11720284; IEA; 1 more
- SNR7-S (ncRNA): part of, IDA PMID:10377396; IDA PMID:10449419; IEA
- SMD3 (mRNA splicing protein SMD3): part of, IDA PMID:10377396; IDA PMID:10449419; NAS PMID:11720284
- SMD1 (mRNA splicing protein SMD1): part of, IDA PMID:10377396; IDA PMID:10449419; NAS PMID:11720284
- SMB1 (mRNA splicing protein SMB1): part of, IDA PMID:10377396; IDA PMID:10449419; NAS PMID:11720284; IBA
- SNU114 (U5 snRNP GTPase SNU114): part of, IDA PMID:10377396; IDA PMID:10449419; NAS PMID:11720284; IBA
- BRR2 (ATP-dependent RNA helicase BRR2): part of, IDA PMID:10377396; IDA PMID:10449419; NAS PMID:11720284; IDA PMID:8670905
- SNR6 (ncRNA): part of, IDA PMID:10377396; IDA PMID:10449419; IEA
- SMD2 (mRNA splicing protein SMD2): part of, IDA PMID:10377396; IDA PMID:10449419; NAS PMID:11720284; IBA
- LSM4 (U6 snRNA complex subunit LSM4): part of, IDA PMID:10377396; IDA PMID:10449419; NAS PMID:11720284
- LSM7 (Sm-like protein LSM7): part of, IDA PMID:10449419; NAS PMID:11720284
- PRP18 (mRNA splicing protein PRP18): part of, IDA PMID:8474454; IBA
- DIB1 (U4/U6-U5 snRNP complex subunit DIB1): part of, IDA PMID:10377396; IDA PMID:10449419; NAS PMID:11720284; IEA; 1 more
- SNR14 (ncRNA): part of, IDA PMID:10377396; IDA PMID:10449419; IEA
- SMX2 (mRNA splicing protein SMX2): part of, IDA PMID:10377396; IDA PMID:10449419; NAS PMID:11720284
- LSM2 (Sm-like protein LSM2): part of, IDA PMID:10377396; IDA PMID:10449419; NAS PMID:11720284; IBA
- PRP38 (U4/U6-U5 snRNP complex subunit PRP38): part of, IDA PMID:10377396; IDA PMID:10449419; NAS PMID:11720284; IMP PMID:9582287
- PRP31 (U4/U6-U5 snRNP complex subunit PRP31): part of, IDA PMID:10377396; IDA PMID:10449419; NAS PMID:11720284; IEA
- SNU23 (U4/U6-U5 snRNP complex subunit SNU23): part of, IDA PMID:10377396; IDA PMID:10449419; NAS PMID:11720284; IBA
- LSM5 (RNA-binding protein LSM5): part of, IDA PMID:10377396; IDA PMID:10449419; NAS PMID:11720284; IBA
- SAD1 (mRNA splicing protein SAD1): part of, NAS PMID:11720284
- LSM8 (U4/U6-U5 snRNP complex subunit LSM8): part of, IDA PMID:10377396; IDA PMID:10449419; NAS PMID:11720284; IEA; 1 more
- SNU66 (U4/U6-U5 snRNP complex subunit SNU66): part of, IDA PMID:10377396; IDA PMID:10449419; NAS PMID:11720284; IEA; 1 more
- SMX3 (mRNA splicing protein SMX3): part of, IDA PMID:10377396; IDA PMID:10449419; NAS PMID:11720284
- SPP381 (U4/U6-U5 snRNP complex subunit SPP381): part of, IDA PMID:10449419; NAS PMID:11720284; IDA PMID:9858581
- PRP4 (U4/U6-U5 snRNP complex subunit PRP4): part of, IDA PMID:10377396; IDA PMID:10449419; NAS PMID:11720284; IBA
- LSM6 (U4/U6-U5 snRNP complex subunit LSM6): part of, IDA PMID:10377396; IDA PMID:10449419; NAS PMID:11720284; IBA
- SNR7-L (ncRNA): part of, IDA PMID:10377396; IDA PMID:10449419; IEA
- PRP6 (U4/U6-U5 snRNP complex subunit PRP6): part of, IDA PMID:10377396; IDA PMID:10449419; NAS PMID:11720284; IDA PMID:8479905; 1 more
- PRP8 (U4/U6-U5 snRNP complex subunit PRP8): part of, IDA PMID:10377396; IDA PMID:10449419; NAS PMID:11720284; IDA PMID:17934474
- LSM3 (U4/U6-U5 snRNP complex subunit LSM3): part of, IDA PMID:10449419; NAS PMID:11720284; IBA
- MAK31 (Mak31p): part of, IBA
- SME1 (mRNA splicing protein SME1): part of, IDA PMID:10377396; IDA PMID:10449419; NAS PMID:11720284; IBA
- PRP28 (mRNA splicing protein PRP28): part of, NAS PMID:11720284

Shown not to apply (1):
- LIN1 (U5 snRNP complex subunit LIN1): part of, IDA PMID:11720284

GO term: U4/U6 x U5 tri-snRNP complex
A ribonucleoprotein complex that is formed by the association of the U4/U6 and U5 snRNPs.
Identifier: GO:0046540
Synonyms: U4/U6.U5 snRNP complex
Parent terms: is a spliceosomal tri-snRNP complex
